microRNA set: B cell receptor signaling pathway
Species: Mus musculus
Database: miEAA, KEGG mature

microRNAs (166):
mmu-let-7b-5p, mmu-miR-101a-3p, mmu-miR-103-3p, mmu-miR-105, mmu-miR-10a-5p, mmu-miR-10b-5p, mmu-miR-1192, mmu-miR-1195, mmu-miR-1199-5p, mmu-miR-122-5p, mmu-miR-124-3p, mmu-miR-125b-5p, mmu-miR-126a-3p, mmu-miR-126a-5p, mmu-miR-129-5p, mmu-miR-136-5p, mmu-miR-138-5p, mmu-miR-140-5p, mmu-miR-143-3p, mmu-miR-145a-5p, mmu-miR-146a-5p, mmu-miR-146b-5p, mmu-miR-148a-3p, mmu-miR-149-5p, mmu-miR-150-5p,
mmu-miR-151-5p, mmu-miR-155-5p, mmu-miR-15a-5p, mmu-miR-16-5p, mmu-miR-17-5p, mmu-miR-181a-5p, mmu-miR-182-5p, mmu-miR-185-5p, mmu-miR-188-3p, mmu-miR-1896, mmu-miR-1898, mmu-miR-190a-5p, mmu-miR-1927, mmu-miR-1960, mmu-miR-199a-3p, mmu-miR-19b-3p, mmu-miR-1b-5p, mmu-miR-200b-3p, mmu-miR-200c-3p, mmu-miR-203-3p, mmu-miR-205-5p, mmu-miR-208a-5p, mmu-miR-210-3p, mmu-miR-214-3p, mmu-miR-223-3p,
mmu-miR-24-3p, mmu-miR-26a-5p, mmu-miR-290a-5p, mmu-miR-291a-3p, mmu-miR-291b-3p, mmu-miR-292a-5p, mmu-miR-294-3p, mmu-miR-295-3p, mmu-miR-297a-5p, mmu-miR-297b-3p, mmu-miR-298-5p, mmu-miR-29b-1-5p, mmu-miR-29b-3p, mmu-miR-29c-3p, mmu-miR-301b-3p, mmu-miR-302a-3p, mmu-miR-302b-3p, mmu-miR-302d-3p, mmu-miR-3057-3p, mmu-miR-3064-5p, mmu-miR-3068-5p, mmu-miR-3074-5p, mmu-miR-3077-3p, mmu-miR-3085-3p, mmu-miR-3089-5p,
mmu-miR-3095-5p, mmu-miR-30a-5p, mmu-miR-30b-5p, mmu-miR-30c-5p, mmu-miR-30d-5p, mmu-miR-30e-5p, mmu-miR-31-5p, mmu-miR-3106-5p, mmu-miR-3110-5p, mmu-miR-323-3p, mmu-miR-324-3p, mmu-miR-329-3p, mmu-miR-335-5p, mmu-miR-339-5p, mmu-miR-340-5p, mmu-miR-342-3p, mmu-miR-342-5p, mmu-miR-344-3p, mmu-miR-344f-3p, mmu-miR-3473a, mmu-miR-3473c, mmu-miR-3475-3p, mmu-miR-362-3p, mmu-miR-362-5p, mmu-miR-378a-3p,
mmu-miR-381-3p, mmu-miR-384-5p, mmu-miR-3968, mmu-miR-3971, mmu-miR-425-5p, mmu-miR-451a, mmu-miR-466a-3p, mmu-miR-466b-3p, mmu-miR-466c-3p, mmu-miR-466d-3p, mmu-miR-466d-5p, mmu-miR-466e-3p, mmu-miR-466f-3p, mmu-miR-466i-3p, mmu-miR-466i-5p, mmu-miR-466k, mmu-miR-466l-3p, mmu-miR-466l-5p, mmu-miR-466m-3p, mmu-miR-466n-3p, mmu-miR-466o-3p, mmu-miR-466p-3p, mmu-miR-466q, mmu-miR-467f, mmu-miR-467g,
mmu-miR-495-3p, mmu-miR-499-5p, mmu-miR-5100, mmu-miR-5101, mmu-miR-5108, mmu-miR-511-3p, mmu-miR-5114, mmu-miR-5125, mmu-miR-5133, mmu-miR-5135, mmu-miR-539-3p, mmu-miR-541-5p, mmu-miR-546, mmu-miR-665-3p, mmu-miR-669a-3-3p, mmu-miR-669a-3p, mmu-miR-669b-5p, mmu-miR-669c-3p, mmu-miR-669f-3p, mmu-miR-669m-3p, mmu-miR-669o-3p, mmu-miR-691, mmu-miR-692, mmu-miR-706, mmu-miR-709,
mmu-miR-713, mmu-miR-741-3p, mmu-miR-758-3p, mmu-miR-7a-1-3p, mmu-miR-7a-2-3p, mmu-miR-7b-5p, mmu-miR-804, mmu-miR-873a-5p, mmu-miR-875-3p, mmu-miR-876-5p, mmu-miR-878-5p, mmu-miR-882, mmu-miR-883a-3p, mmu-miR-883a-5p, mmu-miR-883b-3p, mmu-miR-9-5p
